Relations of Homo sapiens DNAJB2 in curated interaction databases, through Pathway Commons

DNAJB2 interacts with ACTB (BioGRID) [PMID 33961781]; AHCY (IntAct) [PMID 28877994]; ARFGEF2 (BioGRID) [PMID 26186194]; ARL1 (BioGRID) [PMID 33957083]; ATP7A (BioGRID) [PMID 26186194, 33961781]; ATP7B (BioGRID) [PMID 26186194]; ATXN3 (BioGRID) [PMID 21625540]; BAG2 (BioGRID) [PMID 33957083]; BAG5 (BioGRID) [PMID 33957083]; BBS2 (BioGRID) [PMID 33957083]; BBS7 (BioGRID) [PMID 33957083]; BIRC2 (IntAct/BioGRID) [PMID 26186194, 28514442, 33961781]; BLTP2 (BioGRID) [PMID 33961781]; C10orf88 (BioGRID) [PMID 33961781]; CFTR (IntAct/BioGRID) [PMID 26618866, 31324722]; CSNK2A1 (BioGRID) [PMID 28031292]; CTSA (IntAct/BioGRID) [PMID 26186194, 28514442, 33961781]; CTTN (IntAct) [PMID 28877994]; CUL3 (BioGRID) [PMID 35563538]; CYLD (BioGRID) [PMID 27591049]; DDX39A (BioGRID) [PMID 32393512]; DHDH (BioGRID) [PMID 33961781]; DIABLO (BioGRID) [PMID 33961781]; DNAJB6 (IntAct/BioGRID) [PMID 26186194, 28514442, 33961781]; DNAJB8 (IntAct/BioGRID) [PMID 26186194, 28514442, 33961781].
DNAJB2 interacts with DNAJC7 (BioGRID) [PMID 33957083]; ERBB2 (IntAct) [PMID 24189400]; ESR2 (BioGRID) [PMID 29509190]; ESRRB (BioGRID) [PMID 24189400]; FAM83H (IntAct/BioGRID) [PMID 26186194, 28514442, 33961781]; FBXO25 (BioGRID) [PMID 23940030]; FKBP8 (BioGRID) [PMID 33957083]; GET3 (BioGRID) [PMID 26186194]; GET4 (BioGRID) [PMID 33961781]; GLB1 (IntAct/BioGRID) [PMID 26186194, 28514442, 33961781]; GRB2 (BioGRID) [PMID 33957083]; GRPEL1 (BioGRID) [PMID 33957083]; HDAC11 (IntAct/BioGRID) [PMID 23752268]; HSPA1A (BioGRID) [PMID 32687490, 33957083, 33961781]; HSPA1B (BioGRID) [PMID 32687490, 33957083, 33961781]; HSPA1L (BioGRID) [PMID 33957083]; HSPA2 (BioGRID) [PMID 33957083, 33961781]; HSPA4 (BioGRID) [PMID 21625540, 22219199, 28504929, 33957083]; HSPA4L (BioGRID) [PMID 33957083]; HSPA6 (BioGRID) [PMID 33957083, 33961781]; HSPA7 (BioGRID) [PMID 32687490, 33957083, 33961781]; HSPA8 (BioGRID) [PMID 15936278, 33957083, 33961781]; HSPA9 (BioGRID) [PMID 33957083]; HTT (BIND) [PMID 15936278]; ISG15 (BioGRID) [PMID 34599178].
DNAJB2 interacts with KCNE3 (BioGRID) [PMID 33961781]; KCTD3 (BioGRID) [PMID 26186194, 33961781]; LACC1 (IntAct/BioGRID) [PMID 26186194, 28514442, 33961781]; LMBR1L (BioGRID) [PMID 31073040]; MAP3K1 (BioGRID) [PMID 25260751]; MAPT (IntAct) [PMID 35063084]; MARCHF7 (BioGRID) [PMID 33961781]; MLF1 (IntAct/BioGRID) [PMID 25036637, 33961781]; MLF2 (IntAct) [PMID 25036637]; MORF4L1 (BioGRID) [PMID 26186194]; MTR (BioGRID) [PMID 33957083]; MYO18A (BioGRID) [PMID 33961781]; NAPA (IntAct) [PMID 28877994]; NAPG (IntAct) [PMID 28877994]; NEDD8 (BioGRID) [PMID 33665565]; NEK4 (BioGRID) [PMID 26186194]; NRK (BioGRID) [PMID 22396390]; NSMCE4A (IntAct/BioGRID) [PMID 26186194, 28514442, 33961781]; NUDCD1 (IntAct) [PMID 29021621]; PGAM2 (BioGRID) [PMID 33961781]; PHGDH (IntAct) [PMID 28877994]; PJA1 (BioGRID) [PMID 26186194, 33961781]; PLEKHA7 (IntAct) [PMID 28877994]; PRNP (IntAct/BioGRID) [PMID 29791485]; PSMA6 (BioGRID) [PMID 15936278].
DNAJB2 interacts with PSMD2 (IntAct) [PMID 25036637]; RCC1 (BioGRID) [PMID 33957083]; RFWD3 (IntAct/BioGRID) [PMID 26186194, 28514442, 33961781]; RHO (BioGRID) [PMID 12754272]; RLIM (IntAct/BioGRID) [PMID 28514442, 33961781]; RNF115 (BioGRID) [PMID 26186194, 33961781]; RNF185 (BioGRID) [PMID 33961781]; RNF19B (IntAct/BioGRID) [PMID 26186194, 28514442, 33961781]; RNF4 (BioGRID) [PMID 29180619]; RNF43 (BioGRID) [PMID 35676246]; RPN1 (IntAct) [PMID 28877994]; RPRD1B (IntAct) [PMID 28877994]; RPS27A (BIND/IntAct/BioGRID/HPRD) [PMID 15936278, 16462748, 33957083]; RPSA (IntAct) [PMID 28877994]; RRBP1 (IntAct) [PMID 28877994]; RSPRY1 (IntAct) [PMID 28877994]; SAFB (IntAct) [PMID 28877994]; SDC4 (IntAct) [PMID 28877994]; SEC13 (IntAct) [PMID 28877994]; SEC23A (IntAct) [PMID 28877994]; SEC23B (IntAct) [PMID 28877994]; SEC24C (IntAct) [PMID 28877994]; SEH1L (IntAct/BioGRID) [PMID 28877994, 33957083]; SEMA7A (IntAct) [PMID 28877994]; SEPHS1 (IntAct) [PMID 28877994].
DNAJB2 interacts with SEPTIN2 (IntAct) [PMID 28877994]; SEPTIN7 (IntAct) [PMID 28877994]; SERPINH1 (IntAct) [PMID 28877994]; SET (IntAct) [PMID 28877994]; SETD1A (IntAct) [PMID 28877994]; SF1 (IntAct) [PMID 28877994]; SFPQ (IntAct) [PMID 28877994]; SGF29 (IntAct) [PMID 28877994]; SGTA (IntAct) [PMID 28877994]; SH3GL1 (IntAct) [PMID 28877994]; SH3KBP1 (IntAct) [PMID 28877994]; SHKBP1 (IntAct) [PMID 28877994]; SHLD3 (IntAct) [PMID 29656893]; SIPA1L3 (IntAct) [PMID 28877994]; SLBP (IntAct) [PMID 28877994]; SLC25A31 (BioGRID) [PMID 33961781]; SMAD4 (IntAct/BioGRID/HPRD) [PMID 15231748]; SMN1 (IntAct) [PMID 28877994]; SMN2 (IntAct) [PMID 28877994]; SMTN (IntAct) [PMID 28877994]; SNRNP70 (IntAct) [PMID 28877994]; SNW1 (IntAct) [PMID 28877994]; SNX6 (BioGRID) [PMID 33957083]; SNX9 (IntAct) [PMID 28877994]; SORBS1 (IntAct) [PMID 28877994].
DNAJB2 interacts with SORBS2 (IntAct) [PMID 28877994]; SPINT1 (IntAct) [PMID 28877994]; SPRTN (BioGRID) [PMID 33567341]; SPTAN1 (IntAct) [PMID 28877994]; SPTBN1 (IntAct) [PMID 28877994]; SQSTM1 (IntAct) [PMID 28877994]; SRC (IntAct) [PMID 28877994]; SRP14 (BioGRID) [PMID 33957083]; SRRM2 (IntAct) [PMID 28877994]; SRRT (IntAct) [PMID 28877994]; SSR1 (IntAct) [PMID 28877994]; STIP1 (BioGRID) [PMID 33957083]; STOML2 (IntAct) [PMID 28877994]; STON2 (IntAct) [PMID 28877994]; STUB1 (BioGRID) [PMID 33957083]; TARDBP (BioGRID) [PMID 26936937]; TARS1 (BioGRID) [PMID 33957083]; TMEM231 (BioGRID) [PMID 33957083]; TMEM276 (BioGRID) [PMID 26186194, 28514442, 33961781]; TRAF2 (IntAct/BioGRID) [PMID 26186194, 28514442, 33961781]; TRO (IntAct/BioGRID) [PMID 26186194, 28514442, 33961781]; TUBA1A (BioGRID) [PMID 33961781]; TUBB6 (BioGRID) [PMID 33957083]; UBA1 (IntAct) [PMID 25260751]; UBA52 (BIND/IntAct/HPRD) [PMID 15936278, 16462748].
DNAJB2 interacts with UBB (IntAct/BioGRID/HPRD) [PMID 15936278, 16462748, 26186194, 28514442, 33961781]; UBC (IntAct/BioGRID/HPRD) [PMID 15936278, 16462748, 19285159]; UBE2N (IntAct) [PMID 25260751]; UBE2V1 (IntAct) [PMID 25260751]; UBQLN1 (IntAct/BioGRID/HPRD) [PMID 17082820]; USP34 (BioGRID) [PMID 33961781]; VPS26C (IntAct) [PMID 35914814]; WRAP73 (BioGRID) [PMID 33961781]; ZFTRAF1 (IntAct/BioGRID) [PMID 26186194, 28514442, 33961781].
DNAJB2 is in a complex with HSPA8 (CORUM) [PMID 15936278]; PSMA3 (CORUM) [PMID 15936278].